Organism: Rattus norvegicus
Source: Alliance of Genome Resources disease annotations
Evidence codes: IEA electronic annotation; IEP expression pattern

Associated genes (4):
- Clcn3 (Cl-/H+ antiporter 3): implicated via orthology, IEA based on clcn3 (Dre)
- Dnm1l (dynamin 1-like): marker, IEP PMID:23007560
- Fis1 (fission, mitochondrial 1): marker, IEP PMID:24958380
- Mfn1 (mitofusin 1): marker, IEP PMID:23007560

Disease: dental fluorosis
A tooth disease characterized by enamel discoloration resulting from excess fluoride ingestion during tooth formation.
Identifier: DOID:13711
Synonyms: Dental Fluoroses; intrinsic enamel discolouration of fluorosis; Mottled Enamel; Mottled Enamels; mottled teeth; mottling of enamel
Parent terms: is a tooth disease
